# facial paralysis

Organism: Saccharomyces cerevisiae S288C
Source: Alliance of Genome Resources disease annotations
Evidence codes: IMP mutant phenotype; ISS sequence or structural similarity

Severe or complete loss of facial muscle motor function. This condition may result from central or peripheral lesions. Damage to CNS motor pathways from the cerebral cortex to the facial nuclei in the pons leads to facial weakness that generally spares the forehead muscles. FACIAL NERVE DISEASES generally results in generalized hemifacial weakness. NEUROMUSCULAR JUNCTION DISEASES and MUSCULAR DISEASES may also cause facial paralysis or paresis.

Associated genes (1):
- TUB2 (beta-tubulin): implicated, IMP PMID:29016863; ISS based on TUBB6 (Hsa) PMID:29016863

Further genes annotated to more specific terms (2):
CPR3, CPR1

Identifier: DOID:13934
Synonyms: central facial paralyses; Central Facial Paralysis; facial palsies; Facial Palsy; Facial Paralyses, Peripheral; Facial Paresis
Parent terms: is a facial nerve disease; is a Paralysis
Child terms with annotated genes: congenital facial palsy with ptosis and velopharyngeal dysfunction (1); Bell's palsy (2)
